GO term: tRNA (cytidine-N3)-methyltransferase activity
Species: Sus scrofa
Database: Gene Ontology annotations
Description: Catalysis of the reaction: a cytidine in tRNA + S-adenosyl-L-methionine = an N3-methylcytidine in tRNA + H+ + S-adenosyl-L-homocysteine.
Identifier: GO:0052735
Synonyms: S-adenosyl-L-methionine:tRNA (cytosine-3-)-methyltransferase activity; S-adenosyl-L-methionine:tRNA cytosine-3-methyltransferase activity; transfer ribonucleate cytosine 3-methyltransferase activity; tRNA (cytidine-3-)-methyltransferase activity; tRNA (cytosine 3)-methyltransferase activity; tRNA (cytosine-3-)-methyltransferase activity
Parent terms: is a tRNA (cytidine) methyltransferase activity
Aspect: molecular function
Evidence codes: IBA biological aspect of ancestor; IEA electronic annotation

Genes annotated directly (3):
- METTL2A (methyltransferase 2A, tRNA N3-cytidine): enables, IEA
- METTL6 (methyltransferase 6, tRNA N3-cytidine): enables, IEA
- METTL8 (methyltransferase 8, tRNA N3-cytidine): enables, IBA
